fructose transmembrane transport (GO:0015755)
Homo sapiens, miEAA, GO Annotations indirect mature

microRNAs (183):
hsa-let-7e-5p hsa-miR-103a-3p hsa-miR-106a-5p hsa-miR-107 hsa-miR-10a-5p hsa-miR-10b-5p hsa-miR-1179 hsa-miR-122-5p hsa-miR-1224-3p hsa-miR-1226-5p hsa-miR-1227-3p hsa-miR-1247-3p hsa-miR-1249-5p hsa-miR-1255a hsa-miR-1255b-5p hsa-miR-1260a hsa-miR-1260b hsa-miR-1264 hsa-miR-1266-3p hsa-miR-129-5p hsa-miR-1304-5p hsa-miR-140-3p hsa-miR-148a-3p hsa-miR-1587 hsa-miR-15a-5p
hsa-miR-15b-5p hsa-miR-16-5p hsa-miR-181b-2-3p hsa-miR-181b-3p hsa-miR-1827 hsa-miR-183-5p hsa-miR-188-3p hsa-miR-1914-3p hsa-miR-195-5p hsa-miR-208a-5p hsa-miR-208b-5p hsa-miR-24-3p hsa-miR-26b-5p hsa-miR-3135a hsa-miR-3135b hsa-miR-3149 hsa-miR-3156-3p hsa-miR-3157-5p hsa-miR-3184-5p hsa-miR-335-5p hsa-miR-33a-3p hsa-miR-34a-5p hsa-miR-3529-5p hsa-miR-3606-3p hsa-miR-3620-5p
hsa-miR-3622a-3p hsa-miR-3622b-3p hsa-miR-3650 hsa-miR-3652 hsa-miR-365a-3p hsa-miR-365b-3p hsa-miR-3664-3p hsa-miR-3665 hsa-miR-3674 hsa-miR-3689d hsa-miR-379-5p hsa-miR-383-3p hsa-miR-3907 hsa-miR-3914 hsa-miR-3929 hsa-miR-3943 hsa-miR-423-5p hsa-miR-424-5p hsa-miR-4302 hsa-miR-4307 hsa-miR-4310 hsa-miR-4323 hsa-miR-4326 hsa-miR-4420 hsa-miR-4430
hsa-miR-4433a-3p hsa-miR-4438 hsa-miR-4446-5p hsa-miR-4451 hsa-miR-4464 hsa-miR-4478 hsa-miR-4492 hsa-miR-4498 hsa-miR-4510 hsa-miR-4524a-5p hsa-miR-4524b-5p hsa-miR-4641 hsa-miR-4643 hsa-miR-4649-3p hsa-miR-4650-3p hsa-miR-4654 hsa-miR-4656 hsa-miR-466 hsa-miR-4662a-5p hsa-miR-4675 hsa-miR-4691-3p hsa-miR-4695-5p hsa-miR-4701-5p hsa-miR-4711-5p hsa-miR-4715-3p
hsa-miR-4722-5p hsa-miR-4741 hsa-miR-4742-3p hsa-miR-4748 hsa-miR-4768-3p hsa-miR-4769-5p hsa-miR-4778-3p hsa-miR-4789-3p hsa-miR-4790-3p hsa-miR-485-5p hsa-miR-490-5p hsa-miR-497-5p hsa-miR-5001-5p hsa-miR-500a-5p hsa-miR-500b-3p hsa-miR-503-5p hsa-miR-504-3p hsa-miR-5087 hsa-miR-5089-5p hsa-miR-510-5p hsa-miR-512-5p hsa-miR-5187-5p hsa-miR-5189-3p hsa-miR-5194 hsa-miR-539-5p
hsa-miR-548m hsa-miR-5587-3p hsa-miR-562 hsa-miR-5691 hsa-miR-606 hsa-miR-6127 hsa-miR-6129 hsa-miR-6130 hsa-miR-6133 hsa-miR-619-5p hsa-miR-646 hsa-miR-649 hsa-miR-6504-3p hsa-miR-6506-5p hsa-miR-6514-5p hsa-miR-6515-5p hsa-miR-653-3p hsa-miR-657 hsa-miR-665 hsa-miR-670-3p hsa-miR-6728-5p hsa-miR-6733-3p hsa-miR-6734-5p hsa-miR-6738-5p hsa-miR-6740-3p
hsa-miR-6765-3p hsa-miR-6769a-3p hsa-miR-6797-5p hsa-miR-6799-5p hsa-miR-6802-5p hsa-miR-6805-3p hsa-miR-6807-5p hsa-miR-6808-5p hsa-miR-6815-5p hsa-miR-6821-5p hsa-miR-6829-5p hsa-miR-6834-5p hsa-miR-6835-3p hsa-miR-6838-5p hsa-miR-6847-3p hsa-miR-6851-5p hsa-miR-6853-5p hsa-miR-6865-5p hsa-miR-6867-5p hsa-miR-6884-5p hsa-miR-6890-3p hsa-miR-6893-5p hsa-miR-7151-3p hsa-miR-7157-5p hsa-miR-7160-5p
hsa-miR-762 hsa-miR-7977 hsa-miR-873-5p hsa-miR-892c-5p hsa-miR-9-5p hsa-miR-92a-3p hsa-miR-940 hsa-miR-98-5p
